microRNA set: Congenital toxoplasmosis
Species: Mus musculus
Database: miEAA, MNDR precursor

microRNAs (1):
mmu-mir-132
